Organism: Caenorhabditis elegans
Source: WormEnrichr library Anatomic Associations WormBase 2018
Set type: genes associated with an anatomical structure

Genes (97):
- unc-103 (Cyclic nucleotide-binding domain-containing protein;Potassium voltage-gated channel unc-103)
- inx-19 (Innexin-19)
- daf-25 (Dauer abnormal formation protein 25)
- srz-1 (Serpentine Receptor, class Z)
- C33A12.4 (TFIP11)
- npr-2 (G-protein coupled receptors family 1 profile domain-containing protein)
- gpa-14 (Guanine nucleotide-binding protein alpha-14 subunit)
- trpa-1 (Ion transport domain-containing protein;Transient receptor potential cation channel subfamily A member 1 homolog)
- die-1 (C2H2-type domain-containing protein)
- flp-21 (GLGPRPLRF-amide)
- srx-47 (G-protein coupled receptors family 1 profile domain-containing protein)
- glp-1 (glp-1/Notch intracellular domain)
- tub-1 (Tubby protein homolog 1)
- mir-124 (ncRNA)
- nsy-7 (Transcription factor nsy-7)
- R102.2 (DUF4440 domain-containing protein)
- mps-1 (MiRP K channel accessory Subunit)
- osm-10 (Major sperm protein)
- nphp-4 (uncharacterized protein)
- ser-1 (G-protein coupled receptors family 1 profile domain-containing protein)
- sra-6 (Serpentine receptor class alpha-6)
- ift-81 (Intraflagellar transport protein 81 homolog)
- odr-8 (Ufm1-specific protease)
- npr-1 (Neuropeptide receptor npr-1)
- srh-18 (Serpentine Receptor, class H)
- ins-1 (Insulin-like peptide INSL5)
- ntr-1 (G-protein coupled receptors family 1 profile domain-containing protein;Nematocin receptor 1)
- hda-4 (Histone deacetylase 4)
- srd-16 (G-protein coupled receptors family 1 profile domain-containing protein)
- mks-5 (Protein fantom)
- tbb-4 (Tubulin beta-4 chain)
- octr-1 (G-protein coupled receptors family 1 profile domain-containing protein)
- daf-2 (Insulin-like receptor subunit beta;Protein kinase domain-containing protein;receptor protein-tyrosine kinase)
- Y55D5A.1 (Mediator complex subunit 8)
- tax-6 (Serine/threonine-protein phosphatase 2B catalytic subunit)
- unc-8 (Degenerin unc-8)
- gpa-6 (Guanine nucleotide-binding protein alpha-6 subunit)
- hda-3 (Histone deacetylase)
- tyra-2 (Tyramine receptor tyra-2)
- pnc-1 (nicotinamidase)
- gpa-1 (Guanine nucleotide-binding protein alpha-1 subunit)
- eat-4 (Major facilitator superfamily (MFS) profile domain-containing protein;putative vesicular glutamate transporter eat-4)
- osm-3 (Osmotic avoidance abnormal protein 3)
- nlp-15 (Neuropeptide-Like Protein)
- maph-9 (Protein maph-9)
- arrd-17 (Arrestin domain-containing protein 17)
- lite-1 (High-energy light unresponsive protein 1)
- dcar-1 (G-protein coupled receptors family 1 profile domain-containing protein)
- sru-38 (Serpentine Receptor, class T)
- rgs-3 (RGS domain-containing protein;Regulator of G-protein signaling rgs-3)
- srh-10 (Serpentine Receptor, class H)
- kqt-3 (Potassium voltage-gated channel subfamily KQT member 1)
- gpa-15 (Guanine nucleotide-binding protein alpha-15 subunit)
- lin-11 (Protein lin-11)
- grld-1 (RRM domain-containing protein)
- ser-5 (G-protein coupled receptors family 1 profile domain-containing protein)
- cank-26 (Cilia- and flagella-associated protein 157)
- ttx-7 (Inositol monophosphatase ttx-7)
- nlp-3 (Neuropeptide-Like Protein)
- jbts-14 (Transmembrane protein 237 homolog)
- ugt-56 (Putative UDP-glucuronosyltransferase ugt-56)
- grk-2 (G protein-coupled receptor kinase 2)
- cam-1 (Tyrosine-protein kinase receptor cam-1)
- gpa-11 (Guanine nucleotide-binding protein alpha-11 subunit)
- unc-42 (Homeobox protein unc-42)
- sri-14 (Serpentine Receptor, class I)
- gpc-1 (Guanine nucleotide-binding protein subunit gamma)
- arrd-4 (Arrestin C-terminal-like domain-containing protein)
- hlh-2 (Helix-loop-helix protein hlh-2)
- osm-9 (Ion transport domain-containing protein)
- mapk-15 (Mitogen-activated protein kinase 15)
- peli-1 (Protein pellino)
- arr-1 (Beta-arrestin arr-1)
- ceh-13 (Homeobox protein ceh-13)
- nhr-79 (Nuclear hormone receptor family member nhr-79;Nuclear receptor domain-containing protein)
- pkc-1 (Protein kinase C;Protein kinase C-like 1B)
- selt-1.1 (Thioredoxin reductase-like selenoprotein T homolog selt-1.1)
- ocr-2 (Ion transport domain-containing protein)
- che-7 (Innexin)
- odr-4 (Odorant response abnormal protein 4)
- egl-4 (cGMP-dependent protein kinase;cGMP-dependent protein kinase egl-4)
- mef-2 (MEF2 transcription factor homolog)
- dyf-3 (Clusterin-associated protein 1 homolog)
- kin-29 (Serine/threonine-protein kinase kin-29)
- odr-3 (Guanine nucleotide-binding protein alpha-17 subunit)
- dyf-11 (TRAF3-interacting protein 1)
- ntr-2 (Nematocin receptor 2)
- K07C11.10 (BBSome-interacting protein 1)
- ser-3 (G-protein coupled receptors family 1 profile domain-containing protein)
- gpa-13 (Guanine nucleotide-binding protein alpha-13 subunit)
- egl-43 (Zinc finger protein egl-43)
- dyf-2 (WD repeat-containing protein dyf-2)
- nphp-1 (Nephrocystin-1-like protein)
- tmc-1 (Transmembrane channel-like protein 1)
- srv-11 (G_PROTEIN_RECEP_F1_2 domain-containing protein)
- kvs-1 (BTB domain-containing protein)
- qui-1 (Protein qui-1)

Gene set: ASHR(WBbt:0003889)
